# negative regulation of eating behavior

Organism: Danio rerio
Source: Gene Ontology annotations
Aspect: biological process
Evidence codes: IMP mutant phenotype

Any process that stops, prevents or reduces the frequency, rate or extent of eating behavior.

Genes annotated directly (1):
- spx (spexin hormone): acts upstream of or within, IMP PMID:29116147

Identifier: GO:1903999
Synonyms: down regulation of eating behavior; down regulation of eating behaviour; down-regulation of eating behavior; down-regulation of eating behaviour; downregulation of eating behavior; downregulation of eating behaviour
Parent terms: is a regulation of eating behavior; is a negative regulation of feeding behavior
Regulates: negatively regulates eating behavior
